Organism: Homo sapiens
Source: TISSUES (Jensen lab), knowledge channel; confidence from 1 to 5
Aspect: BrendaTissueOBO

Genes annotated directly: confidence 4, UniProtKB-RC (5):
THNSL2, FGFBP2, FN1, EGR3, CD28

Term: cytotoxic T-lymphocyte
Subset of T-lymphocytes (mostly CD8+) responsible for lysing target cells and for killing virus-infected cells.
Identifier: BTO:0000289
Parent terms: is a T-lymphocyte
